SBK1
Homo sapiens, miEAA, miRTarBase mature

microRNAs (72):
hsa-miR-4749-5p, hsa-miR-4533, hsa-miR-3202, hsa-miR-138-2-3p, hsa-miR-593-5p, hsa-miR-3184-5p, hsa-miR-4644, hsa-miR-4753-5p, hsa-miR-644a, hsa-miR-6127, hsa-miR-6758-5p, hsa-miR-6130, hsa-miR-4455, hsa-miR-3180-3p, hsa-miR-5006-5p, hsa-miR-147a, hsa-miR-6817-5p, hsa-miR-3180, hsa-miR-6837-5p, hsa-miR-3688-3p, hsa-miR-6129, hsa-miR-6133, hsa-miR-3911, hsa-miR-6760-5p, hsa-miR-6835-5p,
hsa-miR-423-5p, hsa-miR-92a-1-5p, hsa-miR-4727-5p, hsa-miR-532-3p, hsa-miR-4260, hsa-miR-6731-5p, hsa-miR-7113-5p, hsa-miR-6086, hsa-miR-6732-5p, hsa-miR-3196, hsa-miR-6816-5p, hsa-miR-574-5p, hsa-miR-4755-3p, hsa-miR-377-5p, hsa-miR-23b-5p, hsa-miR-6798-5p, hsa-miR-1227-5p, hsa-miR-3177-3p, hsa-miR-1226-3p, hsa-miR-6873-5p, hsa-miR-548al, hsa-miR-4706, hsa-miR-8085, hsa-miR-6777-5p, hsa-miR-3150b-3p,
hsa-miR-4482-3p, hsa-miR-6889-5p, hsa-miR-4685-5p, hsa-miR-4510, hsa-miR-4784, hsa-miR-6867-5p, hsa-miR-4306, hsa-miR-4311, hsa-miR-891a-5p, hsa-miR-4493, hsa-miR-6809-5p, hsa-miR-4769-3p, hsa-miR-663a, hsa-miR-665, hsa-miR-6856-5p, hsa-miR-6787-5p, hsa-miR-185-5p, hsa-miR-1908-5p, hsa-miR-6818-5p, hsa-miR-4445-3p, hsa-miR-23a-5p, hsa-miR-486-3p
